LINC00346
Homo sapiens, miEAA, miRTarBase mature

microRNAs (80):
hsa-miR-6849-5p hsa-miR-6514-3p hsa-miR-6081 hsa-miR-4649-3p hsa-miR-612 hsa-miR-5787 hsa-miR-4786-5p hsa-miR-4797-3p hsa-miR-1285-3p hsa-miR-3133 hsa-miR-7160-5p hsa-miR-5591-5p hsa-miR-28-5p hsa-miR-222-5p hsa-miR-214-5p hsa-miR-7977 hsa-miR-3681-5p hsa-miR-3160-3p hsa-miR-4284 hsa-miR-6847-3p hsa-miR-5189-5p hsa-miR-583 hsa-miR-3929 hsa-miR-6860 hsa-miR-3190-5p
hsa-miR-6165 hsa-miR-562 hsa-miR-548s hsa-miR-4505 hsa-miR-4673 hsa-miR-3122 hsa-miR-4645-5p hsa-miR-450a-1-3p hsa-miR-24-3p hsa-miR-142-5p hsa-miR-3913-5p hsa-miR-30c-2-3p hsa-miR-936 hsa-miR-3675-3p hsa-miR-4300 hsa-miR-199a-3p hsa-miR-939-5p hsa-miR-4433a-3p hsa-miR-3614-5p hsa-miR-564 hsa-miR-6726-5p hsa-miR-383-3p hsa-miR-3139 hsa-miR-6788-5p hsa-miR-6090
hsa-miR-6779-5p hsa-miR-340-5p hsa-miR-3689b-3p hsa-miR-3187-5p hsa-miR-5590-3p hsa-miR-6849-3p hsa-miR-6771-3p hsa-miR-30c-1-3p hsa-miR-6780a-5p hsa-miR-3926 hsa-miR-3129-5p hsa-miR-555 hsa-miR-4684-5p hsa-miR-30b-3p hsa-miR-6827-5p hsa-miR-6513-5p hsa-miR-4478 hsa-miR-887-5p hsa-miR-1273h-5p hsa-miR-4768-3p hsa-miR-1827 hsa-miR-32-3p hsa-miR-199b-3p hsa-miR-6500-3p hsa-miR-708-5p
hsa-miR-3689c hsa-miR-6811-3p hsa-miR-920 hsa-miR-3689a-3p hsa-miR-186-5p
